Compounds and their targets, Probes & Drugs
Organism: Homo sapiens
Each line gives the genes, then the name.

BCHE (covalent; biochemical pActivity 7.93) -> PD234673
BCHE (covalent; biochemical pActivity 7.94) -> PD168437
BCHE (covalent; biochemical pActivity 8.13) -> PD168431
BCHE (covalent; biochemical pActivity 8.16) -> PD234676
BCHE (covalent; biochemical pActivity 8.19); ACHE (biochemical pActivity 5.42) -> PD168451
BCHE (covalent; biochemical pActivity 8.27) -> PD234679
BCHE (covalent; biochemical pActivity 8.62) -> PD234671
BCHE (covalent; biochemical pActivity 9.06) -> PD234680
BCHE (covalent; biochemical pActivity 9.2); ACHE (biochemical pActivity 5.86) -> PD234678
BCHE (inhibitor) -> ETHYL HYDROGEN DIETHYLAMIDOPHOSPHATE
BCHE (inhibitor) -> (1R)-MENTHYL HEXYL PHOSPHONATE GROUP
BCHE (inhibitor) -> PD004870
BCHE (inhibitor) -> Ethyl Dihydrogen Phosphate
BCHE (inhibitor) -> Diethyl phosphonate
BCHE (inhibitor) -> DODECANESULFONATE ION
BCHE (inhibitor) -> (1S)-MENTHYL HEXYL PHOSPHONATE GROUP
BCHE (inhibitor; biochemical pActivity 6.51); ACHE (inhibitor; biochemical pActivity 7.19) -> GANSTIGMINE
BCHE (inhibitor; covalent) -> PD193203
BCHE (inhibitor; covalent) -> PD193206
BCHE (inhibitor; covalent) -> PD193207
BCHE (inhibitor; covalent) -> PD194508
BCHE (inhibitor; covalent) -> PD194509
BCHE (inhibitor; covalent) -> PD194878
BCHE (inhibitor; covalent); ACHE (inhibitor; covalent) -> PD193843
BCHE (inhibitor; drug target) -> PROPANIDID
BCHE (substrate) -> Butyrylthiocholine
BCKDK (biochemical pActivity 6.04; cellular pActivity 5.25) -> PD241138
BCKDK (biochemical pActivity 6.96; cellular pActivity 6.27) -> PF-07208254
BCL2 (antagonist; biochemical pActivity 10.1) -> SONROTOCLAX
BCL2 (biochemical pActivity 10.36); BCL2L1 (biochemical pActivity 7.26) -> NAVITOCLAX
BCL2 (biochemical pActivity 4.36) -> BH3I-1
BCL2 (biochemical pActivity 4.42) -> PD145574
BCL2 (biochemical pActivity 4.5; cellular pActivity 5.16) -> PD146173
BCL2 (biochemical pActivity 4.67); BCL2L2 (biochemical pActivity 4.23) -> PD147382
BCL2 (biochemical pActivity 4.92); BCL2L2 (biochemical pActivity 4.39) -> PD147626
BCL2 (biochemical pActivity 4.97) -> PD146785
BCL2 (biochemical pActivity 5.05) -> HA14-1
BCL2 (biochemical pActivity 5.08) -> PD147194
BCL2 (biochemical pActivity 5.08); BCL2L1 (biochemical pActivity 6.47; cellular pActivity 7.0) -> PD167552
BCL2 (biochemical pActivity 5.1) -> PD147533
